# DNA repair complex

Organism: Caenorhabditis elegans
Source: Gene Ontology annotations
Aspect: cellular component
Evidence codes: IBA biological aspect of ancestor

A protein complex involved in DNA repair processes including direct reversal, base excision repair, nucleotide excision repair, photoreactivation, bypass, double-strand break repair pathway, and mismatch repair pathway.

Genes annotated directly (1):
- fnci-1 (FANCI helical domain-containing protein): part of, IBA

Further genes annotated to more specific terms (1):
- lig-4 (DNA ligase IV)

Identifier: GO:1990391
Synonyms: DNA damage repair complex
Parent terms: is a catalytic complex
Child terms with annotated genes: nonhomologous end joining complex (1)
